Organism: Mus musculus
Source: miEAA, GO Annotations indirect mature

microRNAs (10):
mmu-miR-10a-5p, mmu-miR-10b-5p, mmu-miR-124-3p, mmu-miR-129-5p, mmu-miR-22-3p, mmu-miR-27a-5p, mmu-miR-3064-3p, mmu-miR-467b-5p, mmu-miR-467e-5p, mmu-miR-467h

microRNA set: negative regulation of appetite (GO:0032099)
